# decreased liver weight

Organism: Rattus norvegicus
Source: Rat Genome Database, Mammalian Phenotype annotations

reduced average weight of the bile-secreting exocrine gland

Genes whose perturbation gives this phenotype (3):
- Atp7b (ATPase copper transporting beta): PMID:17303181
- Hsd11b2 (hydroxysteroid 11-beta dehydrogenase 2): PMID:26077568
- Pmch (pro-melanin-concentrating hormone): PMID:19934402

Identifier: MP:0003402
Synonyms: decreased hepatic weight; reduced hepatic weight; reduced liver weight
Parent terms: is a small liver; is a abnormal liver weight
